Organism: Rattus norvegicus
Source: Gene Ontology annotations
Aspect: biological process
Evidence codes: IBA biological aspect of ancestor; IEA electronic annotation; ISO sequence orthology; ISS sequence or structural similarity

Genes annotated directly (13):
- Tmtc1 (transmembrane O-mannosyltransferase targeting cadherins 1): involved in, ISO
- Dpm1 (dolichyl-phosphate mannosyltransferase subunit 1, catalytic): involved in, IEA; ISO
- Pomgnt1: acts upstream of or within, ISO
- Fktn (fukutin): involved in, ISO
- Fkrp (fukutin related protein): acts upstream of or within, ISO | involved in, IBA; ISO
- Nus1 (NUS1 dehydrodolichyl diphosphate synthase subunit): acts upstream of or within, ISO
- Rxylt1 (ribitol xylosyltransferase 1): involved in, IEA; ISO
- Pomgnt2: involved in, ISS; IBA; ISO
- Large2 (LARGE xylosyl- and glucuronyltransferase 2): involved in, ISS; IBA; IEA; ISO
- Tmtc2 (transmembrane O-mannosyltransferase targeting cadherins 2): involved in, IEA; ISO
- Pomt1 (protein-O-mannosyltransferase 1): involved in, ISS; IBA; IEA; ISO
- Tmem260 (transmembrane protein 260): involved in, IEA
- Crppa (CDP-L-ribitol pyrophosphorylase A): involved in, ISS; IBA; ISO

Genes annotated directly: involved in, IBA; IEA; ISO (5):
B4gat1, Large1, Pomt2, Tmtc3, Tmtc4

GO term: protein O-linked glycosylation via mannose
A glycoprotein biosynthetic process starting with the covalent linkage of a mannose via an alpha-glycosidic bond to the oxygen atom of a serine or threonine side chain in a protein, which can be further elongated with the sequential addition of sugar units resulting in the formation of a protein O-linked glycan.
Identifier: GO:0035269
Synonyms: protein amino acid O-linked mannosylation
Parent terms: is a protein O-linked glycosylation
